Organism: Homo sapiens
Source: Harmonizome dataset HMDB Metabolites of Enzymes
Set type: metabolite
Association: protein-metabolite associations by manual literature curation
Measurement: association by literature curation

Genes (108):
- PNLIP (pancreatic lipase)
- DGAT2L6 (diacylglycerol O-acyltransferase 2 like 6)
- ARHGAP29 (Rho GTPase activating protein 29)
- PITPNM1 (phosphatidylinositol transfer protein membrane associated 1)
- PLCH1 (phospholipase C eta 1)
- DGAT2 (diacylglycerol O-acyltransferase 2)
- PRKD3 (protein kinase D3)
- STAC3 (SH3 and cysteine rich domain 3)
- AWAT1 (acyl-CoA wax alcohol acyltransferase 1)
- PLPP1 (phospholipid phosphatase 1)
- LIPF (lipase F, gastric type)
- PLCD3 (phospholipase C delta 3)
- PCYT1A (phosphate cytidylyltransferase 1A, choline)
- PLPP2 (phospholipid phosphatase 2)
- PLCH2 (phospholipase C eta 2)
- MOGAT3 (monoacylglycerol O-acyltransferase 3)
- CDC42BPG (CDC42 binding protein kinase gamma)
- PLCB4 (phospholipase C beta 4)
- ARHGAP45 (Rho GTPase activating protein 45)
- AKAP13 (A-kinase anchoring protein 13)
- MYO9B (myosin IXB)
- DGKD (diacylglycerol kinase delta)
- PNLIPRP2 (pancreatic lipase related protein 2 (gene/pseudogene))
- LIPC (lipase C, hepatic type)
- PRKCG (protein kinase C gamma)
- PNPLA2 (patatin like domain 2, triacylglycerol lipase)
- VAV3 (vav guanine nucleotide exchange factor 3)
- PRKCA (protein kinase C alpha)
- LIPE (lipase E, hormone sensitive type)
- PRKCQ (protein kinase C theta)
- KSR2 (kinase suppressor of ras 2)
- PRKCH (protein kinase C eta)
- PRKCB (protein kinase C beta)
- AGK (acylglycerol kinase)
- SLC27A1 (solute carrier family 27 member 1)
- DEF8 (differentially expressed in FDCP 8 homolog)
- UNC13A (unc-13 homolog A)
- PRKD1 (protein kinase D1)
- PLCZ1 (phospholipase C zeta 1)
- SGMS1 (sphingomyelin synthase 1)
- SGMS2 (sphingomyelin synthase 2)
- DAGLB (diacylglycerol lipase beta)
- RAF1 (Raf-1 proto-oncogene, serine/threonine kinase)
- LIPG (lipase G, endothelial type)
- MOGAT2 (monoacylglycerol O-acyltransferase 2)
- MOGAT1 (monoacylglycerol O-acyltransferase 1)
- PNLIPRP1 (pancreatic lipase related protein 1)
- DGKA (diacylglycerol kinase alpha)
- DGKE (diacylglycerol kinase epsilon)
- ARHGEF2 (Rho/Rac guanine nucleotide exchange factor 2)
- DAGLA (diacylglycerol lipase alpha)
- TRPC3 (transient receptor potential cation channel subfamily C member 3)
- CEL (carboxyl ester lipase)
- RASGRP4 (RAS guanyl releasing protein 4)
- CDIPT (CDP-diacylglycerol--inositol 3-phosphatidyltransferase)
- CDS2 (CDP-diacylglycerol synthase 2)
- PRKCI (protein kinase C iota)
- PLCG1 (phospholipase C gamma 1)
- DGAT1 (diacylglycerol O-acyltransferase 1)
- CDS1 (CDP-diacylglycerol synthase 1)
- CDC42BPA (CDC42 binding protein kinase alpha)
- ARHGEF28 (Rho guanine nucleotide exchange factor 28)
- ROCK1 (Rho associated coiled-coil containing protein kinase 1)
- RAPGEF2 (Rap guanine nucleotide exchange factor 2)
- GAL3ST1 (galactose-3-O-sulfotransferase 1)
- KSR1 (kinase suppressor of ras 1)
- PLCD1 (phospholipase C delta 1)
- PLEKHM3 (pleckstrin homology domain containing M3)
- TRPC7 (transient receptor potential cation channel subfamily C member 7)
- PRKCZ (protein kinase C zeta)
- PLCB2 (phospholipase C beta 2)
- RASSF1 (Ras association domain family member 1)
- PNPLA3 (patatin like domain 3, 1-acylglycerol-3-phosphate O-acyltransferase)
- TNS2 (tensin 2)
- PRKCD (protein kinase C delta)
- PLCB1 (phospholipase C beta 1)
- GMIP (GEM interacting protein)
- PLCG2 (phospholipase C gamma 2)
- AWAT2 (acyl-CoA wax alcohol acyltransferase 2)
- PNPLA4 (patatin like domain 4, phospholipase and triacylglycerol lipase)
- DGKG (diacylglycerol kinase gamma)
- VAV2 (vav guanine nucleotide exchange factor 2)
- TRPC6 (transient receptor potential cation channel subfamily C member 6)
- UNC13B (unc-13 homolog B)
- PRKCE (protein kinase C epsilon)
- ROCK2 (Rho associated coiled-coil containing protein kinase 2)
- CHPT1 (choline phosphotransferase 1)
- LPL (lipoprotein lipase)
- DGKK (diacylglycerol kinase kappa)
- PLEKHM1 (pleckstrin homology and RUN domain containing M1)
- CDC42BPB (CDC42 binding protein kinase beta)
- DGKH (diacylglycerol kinase eta)
- DGKB (diacylglycerol kinase beta)
- ARAF (A-Raf proto-oncogene, serine/threonine kinase)
- DGKQ (diacylglycerol kinase theta)
- PNLIPRP3 (pancreatic lipase related protein 3)
- RASGRP2 (RAS guanyl releasing protein 2)
- PRKD2 (protein kinase D2)
- PGS1 (phosphatidylglycerophosphate synthase 1)
- BRAF (B-Raf proto-oncogene, serine/threonine kinase)
- PLCB3 (phospholipase C beta 3)
- UNC13C (unc-13 homolog C)
- DGKI (diacylglycerol kinase iota)
- CIT (citron rho-interacting serine/threonine kinase)
- PLPP3 (phospholipid phosphatase 3)
- PLCE1 (phospholipase C epsilon 1)
- RASGRP1 (RAS guanyl releasing protein 1)
- PLCD4 (phospholipase C delta 4)

Gene list: DG(18:0/0:0/18:1n9)
Link: http://www.hmdb.ca/metabolites/HMDB56043
